Organism: Homo sapiens
Source: GenCC gene-disease validity submissions

Genes (1):
- EIF5A (eukaryotic translation initiation factor 5A): moderate (autosomal dominant, Ambry Genetics); strong (autosomal dominant, Labcorp Genetics (formerly Invitae)) PMID:33547280; strong (autosomal dominant, G2P) PMID:33547280; strong (autosomal dominant, PanelApp Australia) PMID:33547280

Disease: Faundes-Banka syndrome
Identifier: MONDO:0859163
